Disease: Myotonia
Species: Rattus norvegicus
Database: Rat Genome Database disease ontology annotations
Description: Prolonged failure of muscle relaxation after contraction. This may occur after voluntary contractions, muscle percussion, or electrical stimulation of the muscle. Myotonia is a characteristic feature of MYOTONIC DISORDERS.
Identifier: DOID:9008993
Synonyms: Myotonias; Myotonic Phenomenon; Myotonic Phenomenons; Percussion Myotonia; Percussion Myotonias
Parent terms: is a Neuromuscular Manifestations
Evidence codes: ISO sequence orthology

Genes annotated directly (11):
- Cacna1s (calcium voltage-gated channel subunit alpha1 S): ISO from ClinVar PMID:19825159
- Ccdc174 (coiled-coil domain containing 174): ISO from ClinVar PMID:25741868
- Clcn1 (chloride voltage-gated channel 1): ISO from ClinVar PMID:10051520
- Dmpk (DM1 protein kinase): ISO from CTD PMID:24039817
- Hspg2 (heparan sulfate proteoglycan 2): ISO from ClinVar PMID:25741868
- Lama2 (laminin subunit alpha 2): ISO from ClinVar PMID:18700894
- Mbnl1 (muscleblind-like splicing regulator 1): ISO from CTD PMID:24039817
- Pgap2 (post-GPI attachment to proteins 2): ISO from ClinVar PMID:25741868
- Scaf4 (SR-related CTD-associated factor 4): ISO from ClinVar PMID:25741868
- Scn4a (sodium voltage-gated channel alpha subunit 4): ISO from ClinVar PMID:1310898; ISO from CTD PMID:8308722
- Tfg (trafficking from ER to golgi regulator): ISO from ClinVar PMID:22883144
